# Skin_fibroblast

Organism: Homo sapiens
Source: Enrichr library Jensen TISSUES
Set type: genes or proteins expressed in a tissue or cell type
Resource: http://tissues.jensenlab.org/

Genes (23):
- ACAD8 (acyl-CoA dehydrogenase family member 8)
- AKR1C1 (aldo-keto reductase family 1 member C1)
- PLOD2 (procollagen-lysine,2-oxoglutarate 5-dioxygenase 2)
- TCF4 (transcription factor 4)
- ZBTB7B (zinc finger and BTB domain containing 7B)
- COQ5 (coenzyme Q5, methyltransferase)
- ELN (elastin)
- CFLAR (CASP8 and FADD like apoptosis regulator)
- INSR (insulin receptor)
- HERPUD1 (homocysteine inducible ER protein with ubiquitin like domain 1)
- EEF1D (eukaryotic translation elongation factor 1 delta)
- ENPP1 (ectonucleotide pyrophosphatase/phosphodiesterase 1)
- LOXL1 (lysyl oxidase like 1)
- AP3M1 (adaptor related protein complex 3 subunit mu 1)
- PAN3 (poly(A) specific ribonuclease subunit PAN3)
- BMPR2 (bone morphogenetic protein receptor type 2)
- SLC29A3 (solute carrier family 29 member 3)
- CCL13 (C-C motif chemokine ligand 13)
- GALC (galactosylceramidase)
- EEF1B2 (eukaryotic translation elongation factor 1 beta 2)
- PCCB (propionyl-CoA carboxylase subunit beta)
- COL3A1 (collagen type III alpha 1 chain)
- GLTP (glycolipid transfer protein)
